# ZNF286A (zinc finger protein 286A)

Organism: Homo sapiens
Source: ChEA3 tissue library, skin
Content: genes co-expressed with the factor in samples of this tissue

Co-expressed genes (300):
LILRA2, SAR1A, ACOXL, EEF1A1P8, CAPZA1, ACTG1P11, ACTG1P2, EEF1A1P28, ANXA2P3, EEF1A1P14, SRSF6, RP11-288E14.2, TMEM263, CYP3A43, EEF1GP1, RP11-553P9.1, DMBT1L1, ADRA1A, RP11-175P13.3, EIF2S3, PRSS40A, SPCS2P4, BICC1, RPL7P47, RPL15P18,
DPYSL2, RP11-229P13.2, RPS16P9, DCUN1D4, NPM1P33, CTTN, RP11-9D8.1, ZDHHC8BP, EEF1A1P2, AC110926.4, SVOP, PIP4K2A, PAFAH1B2, STRN3, RBMS3, MORF4L1, LSM12, NR1I3, MIER1, CHURC1-FNTB, NDUFV2P1, MTCO3P21, PRDX3, MARCKS, AC018738.2,
SLC25A5P1, SEC22B, HSP90AA6P, SLC30A2, RP11-111F16.2, POLN, AK6, CYP17A1, RP11-49K24.6, PSME2P2, SLC22A11, GAPDHP72, LYL1, ZFR2, C6orf62, THRAP3, NANOGP1, RPL7P50, ATCAY, FUT6, EEF1A1P22, NBPF17P, AXL, RP11-64K7.1, TMSB4XP4,
APOC1P1, EEF1A1P9, PSMA3, RIMKLA, RP11-566K19.12, SIGLEC8, PIWIL3, CHP1, PCDH11X, FTLP3, ZNF253, NPM1P6, RP11-100N21.1, RP11-69L16.5, CTD-2501B8.1, ANKRD40, IAPP, SKIL, RP11-12M9.4, RP11-113A11.1, CRIPTO3, PDCD6IPP2, RP11-353H3.1, RP11-483G21.3, RPL3P3,
EIF4EP2, CNP, EXOC3L2, RP11-362F19.2, SNX5P1, IFITM2, RP11-439L8.2, ACTBP9, ZNF385C, IYD, SLC7A9, ACTBP14, NPM1P5, EEF1A1P30, RP11-153I24.5, CHN1, RPL3P9, CLEC4C, RP11-267J23.1, RP11-146N23.1, RP11-169K16.8, RPL21P111, SIGLEC11, CIROZ, RPL7P8,
USP9YP3, RPL21P127, BCAT1, RPSAP53, PRXL2C, CACUL1, IL12B, TWSG1, EEF1A1P26, TBL1XR1, CNOT9, RP11-480I12.9, SYNJ2BP, ACTBP1, EEF1A1P38, PHACTR2, IAH1, EEF1A1P42, SH2D6, CSNK1A1, XXBAC-BPG111L9.8, RP11-778D9.4, TMEM33, GAPDHP73, ANXA2P2,
ACTG1P9, MDH1, CTC-543D15.1, GAPDHP65, SEC14L4, ARID5B, RP11-85G20.2, RPL3P1, CFI, PDILT, MDS2, NPM1P34, ZNF969P, FTLP2, TMEM41B, MTND4P30, AL354828.1, DFFB, SEZ6, AP006285.1, AP006285.2, FKBP1C, RP11-302I18.1, EEF1A1P36, AC006386.1,
AC012005.1, NPM1P51, AC016712.1, EEF1A1P25, PTEN, PHKG1, OTUD6A, MYT1L, TMIGD2, GTPBP8, GTF2A2, CAMK2D, SLAMF6, CH17-12M21.1, NPHS1, TLK1, ACTBP2, GLRA3, FRRS1L, RPL3P5, RWDD2B, URGCP-MRPS24, ZNF835, PPIAP11, KCTD19,
SRPRB, YWHAQP5, ZNF486, CIBAR1, ENAH, ACTBP11, RPS6P20, SKA2, NOS2P3, DNAJC3, RPL15P2, RAP2B, RPL21P7, RP11-745O10.4, MARCKSL1P2, GAPDHP70, ACTBP7, AC067945.3, MAST1, NPM1P42, LRRC49, GAPDHP1, MIOX, CTD-2063L20.1, GAPDHP38,
ZIM3, TAF1L, GAPDHP21, CRYZL1, HSPE1-MOB4, GNG4, AC144530.1, TAS2R4, PDE6B, NDUFA6, GSTT4, SKP1, AC005176.2, RPL36AP15, CTD-2568A17.1, PTCHD1, SDHD, HSCB, PDHB, EEF1A1P29, LINC03042, AC016582.2, HNRNPA1L3, TSPYL1, RTBDN,
MED6, NPM1P39, AC063976.7, RP11-665C16.9, ANXA2P1, PPP1CB, RP11-611O2.3, RPL7P6, SPIB, RP11-234B24.6, KIAA1586, TCAM1P, PSMA4, SLC24A2, VENTX, C14orf39, AC010886.2, AC139143.2, EEF1A1P19, RP11-247I13.3, ASRGL1, RAET1K, CALM2, SNRPE, COLGALT1,
NLRP8, UBE2V2, ARHGDIG, MISO1, USP22, TMEM169, DOCK5, ABCA17P, RP11-157L3.11, FLJ42102, C1orf167, AC073551.1, SHC1P2, PDXDC2P, OSTC, SEC31A, SLC25A34, EYA3, EEF1A1P34, GOLGA6L22, SLC39A10, VENTXP4, CNBD2, BSND, WASHC3
